Organism: Danio rerio
Source: FishEnrichr library GO Cellular Component 2018
Set type: genes annotated to a Gene Ontology cellular component

Genes (147):
- chrm2a (cholinergic receptor, muscarinic 2a)
- or90e2 (odorant receptor, family 90, subfamily E, member 2)
- kif1b (kinesin family member 1B)
- kcnb2a (potassium voltage-gated channel subfamily B member 2a)
- taar20b1 (trace amine associated receptor 20b1)
- si:dkey-102f14
- shank3a (SH3 and multiple ankyrin repeat domains 3a)
- gabra3 (gamma-aminobutyric acid type A receptor subunit alpha3)
- kcnd3 (potassium voltage-gated channel subfamily D member 3)
- LOC100330028 (homer protein homolog 3)
- taar10 (trace amine-associated receptor 10)
- htr1d (5-hydroxytryptamine receptor 1D)
- map1ab (microtubule-associated protein 1Ab)
- or90b2 (odorant receptor, family 90, subfamily B, member 2)
- ngfa (nerve growth factor a (beta polypeptide))
- chrm1b (cholinergic receptor, muscarinic 1b)
- brinp3a
- or90d2 (olfactory receptor, family 90, subfamily D, member 2)
- gabrg2 (gamma-aminobutyric acid type A receptor subunit gamma2)
- pi4k2a (phosphatidylinositol 4-kinase type 2 alpha)
- si:dkey-247m21
- cpeb4a (cytoplasmic polyadenylation element binding protein 4a)
- kif1aa (kinesin family member 1Aa)
- calb2a (calbindin 2a)
- htr2b (5-hydroxytryptamine receptor 2B)
- kcnc3a (potassium voltage-gated channel subfamily C member 3a)
- taar19s (trace amine associated receptor 19s)
- kif1c
- or90h4 (odorant receptor, family 90, subfamily H, member 4)
- gabrg1 (gamma-aminobutyric acid type A receptor subunit gamma1)
- map1sb (microtubule-associated protein 1Sb)
- gabra5 (gamma-aminobutyric acid type A receptor subunit alpha5)
- nptx2b (neuronal pentraxin IIb)
- kcna1b (potassium voltage-gated channel subfamily A member 1b)
- bdnf (brain derived neurotrophic factor)
- map1aa (microtubule-associated protein 1Aa)
- gphnb (gephyrin b)
- htr7b (5-hydroxytryptamine (serotonin) receptor 7b)
- ppp1r9a (protein phosphatase 1, regulatory subunit 9A)
- taar20j (trace amine associated receptor 20j)
- penka (proenkephalin a)
- or90j1 (odorant receptor, family 90, subfamily J, member 1)
- chrm5b (cholinergic receptor, muscarinic 5b)
- si:ch211-215c18
- scgn (secretagogin, EF-hand calcium binding protein)
- kcna2b (potassium voltage-gated channel subfamily A member 2b)
- calb1 (calbindin 1)
- ntf3 (neurotrophin 3)
- htr2aa (5-hydroxytryptamine receptor 2Aa)
- rab5ab (RAB5A, member RAS oncogene family, b)
- lamp5 (lysosome associated membrane protein 5)
- chrm5a (cholinergic receptor, muscarinic 5a)
- or137-8 (odorant receptor, family H, subfamily 137, member 8)
- gria4a (glutamate ionotropic receptor AMPA type subunit 4a)
- gng3 (G protein subunit gamma 3)
- ngfb (nerve growth factor b (beta polypeptide))
- fmr1 (fragile X messenger ribonucleoprotein 1)
- hrh2b (histamine receptor H2b)
- htr7c (5-hydroxytryptamine (serotonin) receptor 7c)
- or90b1 (odorant receptor, family 90, subfamily B, member 1)
- htr1ab (5-hydroxytryptamine receptor 1A b)
- gphna (gephyrin a)
- strn (striatin, calmodulin binding protein)
- brinp3b (BMP/retinoic acid inducible neural specific 3b)
- kif1ab (kinesin family member 1Ab)
- nptxrb (neuronal pentraxin receptor b)
- ppp1r9bb (protein phosphatase 1, regulatory subunit 9Bb)
- strn3 (striatin, calmodulin binding protein 3)
- chrm1a (cholinergic receptor, muscarinic 1a)
- shank2b (SH3 and multiple ankyrin repeat domains 2b)
- si:dkeyp-69c1
- htr5ab (5-hydroxytryptamine receptor 5Ab)
- hrh1 (histamine receptor H1)
- or92a7 (odorant receptor, family 92, subfamily A, member 7)
- calb2b (calbindin 2b)
- htr2cl2 (5-hydroxytryptamine (serotonin) receptor 2C, G protein-coupled-like 2)
- kcnc1b (potassium voltage-gated channel subfamily C member 1b)
- htr1b (5-hydroxytryptamine receptor 1B)
- si:dkeyp-3f10
- or92a1 (odorant receptor, family 92, subfamily A, member 1)
- kcnc4 (potpotassium voltage-gated channel subfamily C member 4)
- ppp1r9ba (protein phosphatase 1, regulatory subunit 9Ba)
- comtb (catechol-O-methyltransferase b)
- htr2ab (5-hydroxytryptamine receptor 2Ab)
- or93a1 (odorant receptor, family 93, subfamily A, member 1)
- drd4b (dopamine receptor D4b)
- htr1fb (5-hydroxytryptamine receptor 1Fb)
- brinp2 (BMP/retinoic acid inducible neural specific 2)
- chrm3a (cholinergic receptor, muscarinic 3a)
- chrm4a (cholinergic receptor, muscarinic 4a)
- htr5aa (5-hydroxytryptamine receptor 5Aa)
- cbx6a (chromobox 6a)
- or93a7 (olfactory receptor, family 93, subfamily A, member 7)
- map1b (microtubule-associated protein 1B)
- taar19g (trace amine associated receptor 19g)
- kcnd2 (potassium voltage-gated channel subfamily D member 2)
- homer1b (homer scaffold protein 1b)
- gabra6b (gamma-aminobutyric acid type A receptor subunit alpha6b)
- taar14i (trace amine associated receptor 14i)
- sarm1 (sterile alpha and TIR motif containing 1)
- thy1 (Thy-1 cell surface antigen)
- smo (smoothened, frizzled class receptor)
- htr2cl1 (5-hydroxytryptamine (serotonin) receptor 2C, G protein-coupled-like 1)
- si:dkey-28e7
- nptxra (neuronal pentraxin receptor a)
- chrm2b (cholinergic receptor, muscarinic 2b)
- trak2 (trafficking protein, kinesin binding 2)
- LOC101885642 (beta-2 adrenergic receptor)
- kcnc2 (potassium voltage-gated channel subfamily C member 2)
- pdyn (prodynorphin)
- LOC100537815 (potassium voltage-gated channel subfamily A member 2)
- gabra1 (gamma-aminobutyric acid type A receptor subunit alpha1)
- shank3b (SH3 and multiple ankyrin repeat domains 3b)
- samd14 (sterile alpha motif domain containing 14)
- gabra2a (gamma-aminobutyric acid type A receptor subunit alpha2a)
- chrm3b (cholinergic receptor, muscarinic 3b)
- si:ch73-334d15
- si:ch1073-450f2
- or90a1 (odorant receptor, family 90, subfamily A, member 1)
- als2a (alsin Rho guanine nucleotide exchange factor ALS2 a)
- or90d3 (odorant receptor, family 90, subfamily D, member 3)
- or137-9 (odorant receptor, family H, subfamily 137, member 9)
- brinp1 (BMP/retinoic acid inducible neural specific 1)
- si:ch73-151m17
- pnoca (prepronociceptin a)
- or92a2 (odorant receptor, family 92, subfamily A, member 2)
- htr4 (5-hydroxytryptamine receptor 4)
- htr7a (5-hydroxytryptamine receptor 7a)
- map1sa (microtubule-associated protein 1Sa)
- penkb (proenkephalin b)
- si:dkey-192j17
- rufy3 (RUN and FYVE domain containing 3)
- kcnc1a (potassium voltage-gated channel subfamily C member 1a)
- pnocb (prepronociceptin b)
- gabra4 (gamma-aminobutyric acid type A receptor subunit alpha4)
- taar12m (trace amine associated receptor 12m)
- npffl (neuropeptide FF-amide peptide precursor like)
- htr1e (5-hydroxytryptamine receptor 1E)
- htr6 (5-hydroxytryptamine receptor 6)
- nptx2a (neuronal pentraxin 2a)
- parietopsin (parietopsin)
- gabra6a (gamma-aminobutyric acid type A receptor subunit alpha6a)
- htr1aa (5-hydroxytryptamine receptor 1A a)
- rgs8 (regulator of G protein signaling 8)
- shank1 (SH3 and multiple ankyrin repeat domains 1)
- htr1fa (5-hydroxytryptamine receptor 1Fa)
- strn4 (striatin, calmodulin binding protein 4)

Gene list: dendrite (GO:0030425)
